Organism: Homo sapiens
Source: miEAA, GO Annotations indirect mature

microRNAs (109):
hsa-miR-1-3p hsa-miR-106a-5p hsa-miR-106b-5p hsa-miR-122-5p hsa-miR-1224-3p hsa-miR-1266-3p hsa-miR-1277-5p hsa-miR-1292-3p hsa-miR-1303 hsa-miR-1304-3p hsa-miR-130a-3p hsa-miR-130b-3p hsa-miR-150-5p hsa-miR-17-5p hsa-miR-1827 hsa-miR-186-3p hsa-miR-190a-3p hsa-miR-1910-3p hsa-miR-205-3p hsa-miR-20a-5p hsa-miR-20b-5p hsa-miR-2114-5p hsa-miR-212-5p hsa-miR-223-5p hsa-miR-298
hsa-miR-301a-3p hsa-miR-301b-3p hsa-miR-302a-3p hsa-miR-302b-3p hsa-miR-302c-3p hsa-miR-302d-3p hsa-miR-302e hsa-miR-3135b hsa-miR-329-3p hsa-miR-362-3p hsa-miR-3652 hsa-miR-3666 hsa-miR-367-5p hsa-miR-3682-5p hsa-miR-372-3p hsa-miR-373-3p hsa-miR-3941 hsa-miR-410-3p hsa-miR-4252 hsa-miR-4295 hsa-miR-4297 hsa-miR-4299 hsa-miR-4423-5p hsa-miR-4430 hsa-miR-4495
hsa-miR-454-3p hsa-miR-466 hsa-miR-4672 hsa-miR-4731-5p hsa-miR-4757-5p hsa-miR-4763-5p hsa-miR-4768-5p hsa-miR-4793-3p hsa-miR-483-3p hsa-miR-5011-5p hsa-miR-504-3p hsa-miR-508-5p hsa-miR-5089-5p hsa-miR-511-3p hsa-miR-512-3p hsa-miR-519d-3p hsa-miR-520a-3p hsa-miR-520b-3p hsa-miR-520c-3p hsa-miR-520d-3p hsa-miR-520e-3p hsa-miR-520g-3p hsa-miR-520h hsa-miR-526b-3p hsa-miR-542-3p
hsa-miR-554 hsa-miR-5581-5p hsa-miR-5588-3p hsa-miR-5589-5p hsa-miR-5690 hsa-miR-603 hsa-miR-619-5p hsa-miR-640 hsa-miR-6501-5p hsa-miR-6506-5p hsa-miR-6511a-5p hsa-miR-6512-3p hsa-miR-6514-3p hsa-miR-6720-5p hsa-miR-6744-3p hsa-miR-6746-5p hsa-miR-6747-3p hsa-miR-6771-5p hsa-miR-6778-3p hsa-miR-6790-3p hsa-miR-6813-3p hsa-miR-6821-3p hsa-miR-6833-3p hsa-miR-6849-3p hsa-miR-6873-3p
hsa-miR-6878-3p hsa-miR-6894-3p hsa-miR-744-3p hsa-miR-766-3p hsa-miR-7703 hsa-miR-7977 hsa-miR-8485 hsa-miR-93-5p hsa-miR-942-5p

microRNA set: positive regulation of renin secretion into blood stream (GO:1900135)
